Isolated growth hormone deficiency type IB ORPHA:231671
Homo sapiens, Enrichr library Orphanet Augmented 2021

Set type: genes associated with a disease
Resource: http://www.orphadata.org/

Genes (102):
OTOG, CATSPER4, CUX2, SPATA31B1P, ZSCAN10, OPTC, SLC6A3, GARIN1B, UTF1, DUX4L18, DUX4L17, FAM120A2P, MYBPC2, GH2, BTNL2, SPATA31A3, MOS, SPATA16, OR10H4, GOLGA6A, CDX4, GLYATL1B, OR1S2, EIF4E1B, PHC1,
CD79B, SCN4A, OR52A1, GRIK5, FAM90A23, C1orf94, DPPA5, GDF3, VRTN, VPREB3, SPATA31A6, RTP1, GRID2, NANOGP8, CRYGB, PRAMEF22, PRR21, CECR2, HTR3A, CAMKV, GH1, CSH1, OR13A1, GOLGA6B, SOX14,
EPHA8, BTBD17, CD19, CPNE9, SOX3, TRIM64DP, DMRTC1, CRYGFP, REXO1L6P, SPATA31A1, OR10H3, NLRP13, HRH3, DISP3, CSH2, CENPVL1, KCNQ2, DAZL, DUX4L16, CYP11B2, UCMA, DTX1, PROKR2, WNT8A, CRYGEP,
FBN3, DLGAP3, CNMD, SPMIP7, CRYBA4, GOLGA6D, CHRNA4, GET1P1, GNG7, GPR50, TCL1B, SLC7A3, FAM231C, CACNG5, C16orf96, CSHL1, PRR23D1, LY6L, GHRHR, OTX2, HES3, FGF4, IGLC5, CRIP3, ZIC3,
DPPA2, BEND4
